Human papillomavirus 28: curated Gene Ontology annotations
Source: UniProt-GOA
Evidence codes: ISS sequence or structural similarity

host cell cytoplasm (cellular component, GO:0030430)
- E4 (Protein E4): located in, ISS

host cell nucleus (cellular component, GO:0042025)
- P0DKA4 (Protein E8^E2C): located in, ISS
- E4: located in, ISS
